# MP_DECREASED_PRIMORDIAL_OVARIAN_FOLLICLE_NUMBER

Organism: Mus musculus
Source: MSigDB 2026.2.Mm, Mammalian Phenotype Ontology

fewer than normal numbers of the ovarian follicle that is indiscernible to the naked eye and develops into to primary, secondary, and finally mature vesicular follicles

Members (42):
- Adrm1 (adhesion regulating molecule 1 26S proteasome ubiquitin receptor)
- Amh (anti-Mullerian hormone)
- Ankrd31 (ankyrin repeat domain 31)
- Bcl2l1 (BCL2-like 1)
- Bmi1 (Bmi1 proto-oncogene, polycomb ring finger)
- Bnc1 (basonuclin zinc finger protein 1)
- Cdk2 (cyclin dependent kinase 2)
- Cpeb3 (cytoplasmic polyadenylation element binding protein 3)
- Crybb2 (crystallin, beta B2)
- Elavl2 (ELAV like RNA binding protein 2)
- Esr1 (estrogen receptor 1 (alpha))
- Ezhip (EZH inhibitory protein)
- Fancf (Fanconi anemia, complementation group F)
- Figla (folliculogenesis specific basic helix-loop-helix)
- Foxl2 (forkhead box L2)
- Gclm (glutamate-cysteine ligase, modifier subunit)
- Gmnc (geminin coiled-coil domain containing)
- Hsf2bp (heat shock transcription factor 2 binding protein)
- Kit (Kit proto-oncogene receptor tyrosine kinase)
- Lhx8 (LIM homeobox protein 8)
- Lin28a (lin-28 homolog A)
- Mcm9 (minichromosome maintenance 9 homologous recombination repair factor)
- Mei4 (meiotic double-stranded break formation protein 4)
- Nemp1 (nuclear envelope integral membrane protein 1)
- Nfe2l2 (nuclear factor, erythroid derived 2, like 2)
- Rad21l (RAD21-like (S. pombe))
- Rec114 (REC114 meiotic recombination protein)
- Redic1 (regulator of DNA class I crossover intermediates 1)
- Rnf111 (ring finger protein 111)
- Rspo1 (R-spondin 1)
- Safb (scaffold attachment factor B)
- Scaper (S phase cyclin A-associated protein in the ER)
- Smpd3 (sphingomyelin phosphodiesterase 3, neutral)
- Spo11 (SPO11 initiator of meiotic double stranded breaks)
- Sycp2l (synaptonemal complex protein 2-like)
- Taf4b (TATA-box binding protein associated factor 4b)
- Tex12 (testis expressed 12)
- Tm9sf5 (transmembrane 9 superfamily member 5)
- Tmco1 (transmembrane and coiled-coil domains 1)
- Top6bl (TOP6B like initiator of meiotic double strand breaks)
- Trp73 (transformation related protein 73)
- Zc3hc1 (zinc finger, C3HC type 1)

Exact source: MP:0011121
